Organism: Homo sapiens
Source: Enrichr library TISSUES Curated 2025
Set type: genes or proteins expressed in a tissue or cell type
Resource: https://tissues.jensenlab.org/Search

Genes (347):
UNC50, MMP9, MTFP1, BTK, CNIH4, FZD5, CCND3, ARF6, TRAPPC4, ALG5, PFDN2, SLC7A7, PSMC4, NDUFA7, EMC4, CTBP2, MRPL30, UBE2J1, TRAT1, SETD2, MRPL38, CCDC167, FXYD5, ZNF706, SSU72,
MRPL48, RANGRF, NCF2, ATP5MF, LAMTOR2, PAIP2, DYNLRB1, P2RX7, DDX27, TMEM106A, POLR1D, MTCH2, ANAPC11, KLF12, AMZ2, NDUFB8, SF3B6, SPAG7, NUDT5, ZNF581, SWAP70, SUCNR1, MRPL40, COMMD2, TMEM59,
DCPS, EEF1E1, GSKIP, NACA, ZC3H15, NUCB1, COMMD10, BAZ1A, TMEM138, RCL1, DDAH2, SELENOK, NSFL1C, AHSP, ENO1, MRPS35, CCT5, RPL36, ZC3HC1, AASDH, PPP1R15A, DDOST, C1GALT1C1, CNIH1, RRP36,
DPH5, ZMYM5, PTAFR, GFI1B, HAVCR2, AFF4, MRPL33, ALAS2, MKRN2, SUPV3L1, UXT, ATP5MJ, HYPK, NDUFB9, SPCS1, FARSB, NDUFB6, MRPL32, KRTAP11-1, KLHDC3, IMPA1, CD68, PNISR, SRRM2, NSMCE1,
FYB1, VPS26A, PRKAA1, PPHLN1, TRAPPC6A, STXBP6, SLC7A8, BABAM1, SEC22B, SCGB1D1, IL12RB1, DNAJC8, GOLGA7, TRMT112, NT5C3A, ATP6V1G1, ITM2A, COPZ1, ZNF571, MORF4L1, CXXC5, RABGAP1, NELFCD, STAC, HBA1,
AOAH, MTM1, BZW2, RARG, PTPN6, VNN1, FARS2, MRPL18, GINS2, AASDHPPT, NDUFB10, ARL6IP5, MPDU1, MRPS7, ZNF385A, CYLD, TMEM216, MRPL41, POP5, AHCY, VDAC3, DAPP1, SEC61G, APOM, NIP7,
GATB, RTN4, PDZD11, SP8, ORMDL1, RPRD2, TMEM258, TPGS1, FLVCR2, CCDC59, TRIAP1, GSTK1, TBCK, CHMP5, MTERF4, AATF, CD300A, CNOT2, ORMDL2, PPBP, PRKD2, POMP, PSMA7, MRPS17, FOXP1,
COX16, ZNF254, INIP, SLMAP, ABCB7, MTRES1, ZCCHC17, ZNF326, CNPY3, RAB23, EIF3L, COQ9, DCAF13, VOPP1, TMEM69, USP39, POLDIP2, RBM22, FUT7, LYPLA1, ATP5PD, NDUFA2, TMEM230, MRPL37, COA3,
CD84, CLDND1, SCIMP, COMMD3, RTCB, GMFG, GPHRA, STX5, PIGP, NOP58, LTN1, MMADHC, EIF3K, COMMD9, E2F6, TRNT1, TIMM21, ASF1A, MRPL42, NDUFB1, NDUFA3, NIPSNAP3A, PMPCB, TMEM9, EIF2S3,
MARCHF2, BRK1, ARHGAP25, AUP1, MRPS24, NLRP3, PLA2G2D, HIGD1A, ANAPC15, IFT25, HIKESHI, MACROH2A1, EIF4E2, MYD88, MPC1, RTF2, SIRPB2, MAGOHB, MS4A7, NDUFB2, RFXANK, NDUFC1, MED11, SMC3, MRPL51,
HACD3, PHGDH, IPO9, SAE1, CKLF, PARP9, SF3A2, NOP16, CCRL2, ZDHHC17, CTDSPL2, ZC3H7A, TFIP11, ING3, THYN1, GNG5, OSTM1, OTUB1, CD300LF, CHMP4B, TRMO, ATP5MG, SMIM24, SARNP, CDK5RAP1,
AHSA1, MRPS18B, FMC1-LUC7L2, GPSM3, MZB1, HRH4, PYURF, EVI2B, NHP2, PPIF, VAMP5, WDR73, CLEC7A, CFAP263, SDR42E1, FLOT1, ADGRE1, ERG28, PNRC2, SCAMP1, BRF2, CIAO2B, ATRAID, PRPF40A, NDUFS5,
SARAF, FUCA1, ZCCHC7, VTA1, TYROBP, OSER1, RAN, SLC2A5, CYP27A1, METTL2A, JKAMP, GOSR1, ABRACL, NDUFC2, HBA2, HUWE1, UQCR10, TBCA, RPL26L1, SON, UBE2E3, TRAPPC2L, GCDH, SCFD1, TECR,
RBM8A, MSRB1, MRPS23, STOML2, VPS4B, SDCCAG8, SIGLEC15, TBC1D7, TESPA1, MED4, SLC60A2, PPA2, UFC1, JTB, RNF181, NDUFAF4, OSTC, TMEM14C, TIMM17B, ELP5, CARD8, EIF6

Gene list: UMBILICAL CORD BLOOD
